GO term: regulatory ncRNA-mediated gene silencing
Species: Drosophila melanogaster
Database: Gene Ontology annotations
Description: A process in which an regulatory non-coding RNA molecule reduces expression of target genes. This can occur pre-transcriptionally by assembly of heterochromatin and prevention of transcription or co- or post-transcriptionally by targeting RNAs for degradation or by interfering with splicing or translation. This process starts once the inhibitory RNA molecule has been transcribed, and includes processing of the RNA such as cleavage, modifications, transport from the nucleus to the cytoplasm, loading onto the RISC complex, and the effect on transcription or translation.
Identifier: GO:0031047
Synonyms: RNA-dependent gene silencing
Parent terms: is a negative regulation of gene expression
Child terms with annotated genes: regulatory ncRNA-mediated heterochromatin formation (33); regulatory ncRNA-mediated post-transcriptional gene silencing (181); regulatory ncRNA processing (56); RISC complex assembly (11)
Aspect: biological process
Evidence codes: IBA biological aspect of ancestor; IEA electronic annotation; IMP mutant phenotype

Genes annotated directly (5):
- AGO3 (Argonaute 3): involved in, IBA
- arx (asterix): involved in, IMP PMID:23913922
- aub (aubergine): involved in, IBA
- mael (maelstrom): involved in, IMP PMID:17428915
- piwi (P-element induced wimpy testis): involved in, IMP PMID:23392610; IBA

Genes annotated directly: involved in, IEA (8):
Ars2, bel, CG10077, CG7878, mahe, Rm62, Tudor-SN, vas

Further genes annotated to more specific terms (237):
mir-310, mir-iab-4, mir-11, mir-8, sisRNA:1, mir-956, mir-309, mir-10404-5, mir-219, nxf2, mir-286, mir-263b, mir-959, mir-993, CoRest, mino, mir-6-3, me31B, mir-983-2, pasha, Dcr-2, mir-316, tapas, CG6701, mir-998,
thoc6, CG10038, heca, Su(var)2-10, mir-996, Kots, mir-9a, DIP1, lncRNA:CR43626, papi, mir-307a, mir-13b-1, mir-276a, mir-317, mir-13a, Ge-1, mir-983-1, mir-9c, mir-306, lncRNA:CR43651, mir-280, mir-308, mir-305, mir-281-1, mir-285,
AGO1, mir-960, Mov10, ADD1, mir-281-2, Hsc70-4, mir-980, drosha, Fmr1, armi, mir-10404-1, lncRNA:CR46004, mir-1010, mir-133, mir-318, lncRNA:CR43857, mir-100, mir-190, CG5877, mir-276b, twin, mir-iab-8, CG30075, mir-999, krimp,
mir-274, smg, qin, lin-28, mir-282, gw, Setx, loqs, SoYb, DCP2, mir-278, mir-10404-4, mir-7, tex, daed, HDAC1, mir-2a-1, mir-958, mir-987, mir-125, mir-33, mir-961, tej, Sumo, cuff,
Taf11, Hsc70-3, Cbp20, mir-92b, mir-981, Su(var)3-9, mir-2494, mir-284, Hpr1, Hel25E, mir-375, Su(var)205, mir-995, lncRNA:let7C, trsn, ppk29, lwr, mir-313, BoYb, Pcf11, mir-193, mir-962, lncRNA:CR45361, mir-929, lncRNA:flam,
mir-92a, Ccdc85, mir-1017, Atx2, wde, lncRNA:CR31044, mir-1014, mir-5, mir-bft, Hen1, mir-314, Pus10, mir-31b, vret, Nbr, egg, mir-4, mir-31a, mir-ban, mir-210, Ulp1, mir-277, lncRNA:CR45345, tho2, lncRNA:CR45919,
Gas41, mir-1011, CRIF, mir-289, mir-14, mir-6-1, thoc7, Cyp40, DCP1, mir-2b-1, lncRNA:CR45916, mir-312, mir-988, mir-969, AGO2, Ref1, fs(1)Yb, mir-137, spn-E, Nxt1, sov, mir-275, mir-2a-2, mir-252, mir-10404-2,
mir-927, pcm, mir-13b-2, Panx, Hsp83, mir-932, mir-304, Mi-2, MEP-1, Helz, tud, mir-1000, lncRNA:CR44206, mir-79, Su(var)3-3, mir-12, Top3beta, Cbp80, Cdk12, mir-287, zuc, mir-311, mir-2c, lncRNA:CR45920, mir-10404-3,
mir-1006, rhi, r2d2, mir-1, ctp, mir-let7, Dcr-1, CG6204, del, mir-964, Tdrd3, mir-965, mir-283, jub, mir-288, mir-10, asRNA:CR46194, thoc5, mir-6-2, blanks, Gasz, mir-9b, mir-124, vig, lncRNA:CR45918,
mir-87, mir-3, mir-279, mir-184, Tis11, mir-2b-2, mir-315, lncRNA:CR44504, shu, mir-34, Cmtr1, mir-1003
